Signature: Stomach_Hofsli05_27genes
Species: Homo sapiens
Database: GeneSigDB
Description: Table 2a. Genes significantlya regulated by (a) both gastrin and HGF  (b) gastrin and not by HGF and (c) HGF and not by gastrin HGF=hepatocyte growth factor. a Significantly (P0.05) differentially expressed genes with a microarray ratio <0.8 or >1.25 using the two-step procedure outlined in the Materials and Methods section. b GenBank accession number. Listed are genes with functions relevant in cancer biology. The remaining genes with other or unknown functions are listed in Supplementary Data. The gastrin data are based on samples from two biological experiments  of which one sample was hybridised once  and the other twice. The HGF data are based on samples from two biological experiments  which both were hybridised twice. c Microarray ratio (treated/untreated cells).
Tissue: Stomach
Study organism: Human
Platform: Custom cDNA Array
Source paper: PMID 15846300, Table2a1

Genes (26):
ANXA11, ATF4, AURKB, BAK1, CCL16, CCNI, CCR1, CDH11, CXCL9, EPS15, GNRH1, GSTT1, HCLS1, IL2RB, ITGAV, LAMA5, LGALS3BP, LMO2, MAP1B, MCM3, MLF2, PIM1, PLEKHO1, PNP, RAB18,
RPSA
